Organism: Gallus gallus
Source: Gene Ontology annotations
Aspect: molecular function
Evidence codes: IBA biological aspect of ancestor; IEA electronic annotation

Genes annotated directly (6):
- AGO2 (argonaute 2, RISC catalytic component): enables, IEA
- ARB2A (ARB2 cotranscriptional regulator A): contributes to, IBA
- DICER1 (dicer 1, ribonuclease III): enables, IEA
- FAM172BP (family with sequence similarity 172 member B, pseudogene): contributes to, IBA
- FMR1 (Fragile X messenger ribonucleoprotein 1): enables, IEA
- TARBP2 (TARBP2, RISC loading complex RNA binding subunit): enables, IEA; IBA

GO term: siRNA binding
Binding to a small interfering RNA, a 21-23 nucleotide RNA that is processed from double stranded RNA (dsRNA) by an RNAse enzyme.
Identifier: GO:0035197
Synonyms: small interfering RNA binding
Parent terms: is a regulatory RNA binding
